# aspartate-semialdehyde dehydrogenase (NADP+) activity

Organism: Saccharomyces cerevisiae S288C
Source: Gene Ontology annotations
Aspect: molecular function
Evidence codes: IBA biological aspect of ancestor; IDA direct assay; IEA electronic annotation; RCA reviewed computational analysis

Catalysis of the reaction: L-aspartate 4-semialdehyde + NADP+ + phosphate = 4-phospho-L-aspartate + H+ + NADPH.

Genes annotated directly (1):
- HOM2 (aspartate-semialdehyde dehydrogenase): enables, IDA PMID:4145650; IEA; IBA; RCA (part of L-homoserine biosynthetic process; occurs in cytosol; has input hydron; has input 4-phosphonato-L-aspartic acid(2-); has input NADPH(4-)); 3 more

Identifier: GO:0004073
Parent terms: is a oxidoreductase activity, acting on the aldehyde or oxo group of donors, NAD or NADP as acceptor
